Defective CHST3 causes SEDCJD
Homo sapiens, Harmonizome dataset Reactome Pathways 2014

Link: http://www.reactome.org/PathwayBrowser/#/R-HSA-3595172
Set type: pathway

Genes (121):
- ABCC5 (ATP binding cassette subfamily C member 5)
- ACAN (aggrecan)
- AGRN (agrin)
- ARSB (arylsulfatase B)
- B3GALT6 (beta-1,3-galactosyltransferase 6)
- B3GAT1 (beta-1,3-glucuronyltransferase 1)
- B3GAT2 (beta-1,3-glucuronyltransferase 2)
- B3GAT3 (beta-1,3-glucuronyltransferase 3)
- B3GNT1
- B3GNT2 (UDP-GlcNAc:betaGal beta-1,3-N-acetylglucosaminyltransferase 2)
- B3GNT3 (UDP-GlcNAc:betaGal beta-1,3-N-acetylglucosaminyltransferase 3)
- B3GNT4 (UDP-GlcNAc:betaGal beta-1,3-N-acetylglucosaminyltransferase 4)
- B3GNT7 (UDP-GlcNAc:betaGal beta-1,3-N-acetylglucosaminyltransferase 7)
- B4GALT1 (beta-1,4-galactosyltransferase 1)
- B4GALT2 (beta-1,4-galactosyltransferase 2)
- B4GALT3 (beta-1,4-galactosyltransferase 3)
- B4GALT4 (beta-1,4-galactosyltransferase 4)
- B4GALT5 (beta-1,4-galactosyltransferase 5)
- B4GALT6 (beta-1,4-galactosyltransferase 6)
- B4GALT7 (beta-1,4-galactosyltransferase 7)
- BCAN (brevican)
- BGN (biglycan)
- CD44 (CD44 molecule (IN blood group))
- CHP1 (calcineurin like EF-hand protein 1)
- CHPF (chondroitin polymerizing factor)
- CHPF2 (chondroitin polymerizing factor 2)
- CHST1 (carbohydrate sulfotransferase 1)
- CHST11 (carbohydrate sulfotransferase 11)
- CHST12 (carbohydrate sulfotransferase 12)
- CHST13 (carbohydrate sulfotransferase 13)
- CHST14 (carbohydrate sulfotransferase 14)
- CHST15 (carbohydrate sulfotransferase 15)
- CHST2 (carbohydrate sulfotransferase 2)
- CHST3 (carbohydrate sulfotransferase 3)
- CHST5 (carbohydrate sulfotransferase 5)
- CHST6 (carbohydrate sulfotransferase 6)
- CHST7 (carbohydrate sulfotransferase 7)
- CHST9 (carbohydrate sulfotransferase 9)
- CHSY1 (chondroitin sulfate synthase 1)
- CHSY3 (chondroitin sulfate synthase 3)
- CSGALNACT1 (chondroitin sulfate N-acetylgalactosaminyltransferase 1)
- CSGALNACT2 (chondroitin sulfate N-acetylgalactosaminyltransferase 2)
- CSPG4 (chondroitin sulfate proteoglycan 4)
- CSPG5 (chondroitin sulfate proteoglycan 5)
- DCN (decorin)
- DSE (dermatan sulfate epimerase)
- DSEL (dermatan sulfate epimerase like)
- EXT1 (exostosin glycosyltransferase 1)
- EXT2 (exostosin glycosyltransferase 2)
- FMOD (fibromodulin)
- GLB1 (galactosidase beta 1)
- GLB1L (galactosidase beta 1 like)
- GLCE (glucuronic acid epimerase)
- GNS (glucosamine (N-acetyl)-6-sulfatase)
- GPC1 (glypican 1)
- GPC2 (glypican 2)
- GPC3 (glypican 3)
- GPC4 (glypican 4)
- GPC5 (glypican 5)
- GPC6 (glypican 6)
- GUSB (glucuronidase beta)
- GXYLT1 (glucoside xylosyltransferase 1)
- GXYLT2 (glucoside xylosyltransferase 2)
- HAS1 (hyaluronan synthase 1)
- HAS2 (hyaluronan synthase 2)
- HAS3 (hyaluronan synthase 3)
- HEXA (hexosaminidase subunit alpha)
- HEXB (hexosaminidase subunit beta)
- HMMR (hyaluronan mediated motility receptor)
- HPSE (heparanase)
- HPSE2 (heparanase 2 (inactive))
- HS2ST1 (heparan sulfate 2-O-sulfotransferase 1)
- HS3ST1 (heparan sulfate-glucosamine 3-sulfotransferase 1)
- HS3ST2 (heparan sulfate-glucosamine 3-sulfotransferase 2)
- HS3ST3A1 (heparan sulfate-glucosamine 3-sulfotransferase 3A1)
- HS3ST3B1 (heparan sulfate-glucosamine 3-sulfotransferase 3B1)
- HS3ST4 (heparan sulfate-glucosamine 3-sulfotransferase 4)
- HS3ST5 (heparan sulfate-glucosamine 3-sulfotransferase 5)
- HS3ST6 (heparan sulfate-glucosamine 3-sulfotransferase 6)
- HS6ST1 (heparan sulfate 6-O-sulfotransferase 1)
- HS6ST2 (heparan sulfate 6-O-sulfotransferase 2)
- HS6ST3 (heparan sulfate 6-O-sulfotransferase 3)
- HSPG2 (heparan sulfate proteoglycan 2)
- HYAL1 (hyaluronidase 1)
- HYAL2 (hyaluronidase 2)
- HYAL3 (hyaluronidase 3)
- IDS (iduronate 2-sulfatase)
- IDUA (alpha-L-iduronidase)
- KERA (keratocan)
- LUM (lumican)
- LYVE1 (lymphatic vessel endothelial hyaluronan receptor 1)
- NAGLU (N-acetyl-alpha-glucosaminidase)
- NCAN (neurocan)
- NDST1 (N-deacetylase and N-sulfotransferase 1)
- NDST2 (N-deacetylase and N-sulfotransferase 2)
- NDST3 (N-deacetylase and N-sulfotransferase 3)
- NDST4 (N-deacetylase and N-sulfotransferase 4)
- OGN (osteoglycin)
- OMD (osteomodulin)
- PAPSS1 (3'-phosphoadenosine 5'-phosphosulfate synthase 1)
- PAPSS2 (3'-phosphoadenosine 5'-phosphosulfate synthase 2)
- PRELP (proline and arginine rich end leucine rich repeat protein)
- SDC1 (syndecan 1)
- SDC2 (syndecan 2)
- SDC3 (syndecan 3)
- SDC4 (syndecan 4)
- SGSH (N-sulfoglucosamine sulfohydrolase)
- SLC26A1 (solute carrier family 26 member 1)
- SLC26A2 (solute carrier family 26 member 2)
- SLC35B2 (solute carrier family 35 member B2)
- SLC35B3 (solute carrier family 35 member B3)
- SLC35D2 (solute carrier family 35 member D2)
- SLC9A1 (solute carrier family 9 member A1)
- ST3GAL1 (ST3 beta-galactoside alpha-2,3-sialyltransferase 1)
- ST3GAL2 (ST3 beta-galactoside alpha-2,3-sialyltransferase 2)
- ST3GAL3 (ST3 beta-galactoside alpha-2,3-sialyltransferase 3)
- ST3GAL4 (ST3 beta-galactoside alpha-2,3-sialyltransferase 4)
- ST3GAL6 (ST3 beta-galactoside alpha-2,3-sialyltransferase 6)
- STAB2 (stabilin 2)
- UST (uronyl 2-sulfotransferase)
- VCAN (versican)
